congenital generalized lipodystrophy type 1
Caenorhabditis elegans, Alliance of Genome Resources disease annotations

A congenital generalized lipodystrophy that has material basis in an autosomal recessive mutation of AGPAT2 on chromosome 9q34.3.

Identifier: DOID:0111135
Synonyms: AGPAT2-related Brunzell syndrome; Berardinelli Seip congenital lipodystrophy type 1; BSCL1; CGL1
Parent terms: is a congenital generalized lipodystrophy
Evidence codes: IEA electronic annotation

Associated genes (2):
- acl-2 (1-acylglycerol-3-phosphate O-acyltransferase;Putative 1-acyl-sn-glycerol-3-phosphate acyltransferase acl-2): implicated via orthology, IEA based on AGPAT2 (Hsa), Agpat2 (Mmu)
- acl-1 (Putative 1-acyl-sn-glycerol-3-phosphate acyltransferase acl-1): implicated via orthology, IEA based on Agpat2 (Mmu)
